Pathway Commons Protein-Protein Interactions
Organism: Homo sapiens
Source: Harmonizome
Protein-protein interactions from low-throughput or high-throughput studies aggregated by Pathway Commons from the following databases: Reactome, NCI Pathways, PhosphoSite, HumanCyc, HPRD, PANTHER, DIP, BioGRID, IntAct, BIND, Transfac, MiRTarBase, Drugbank, Recon X, Comparative Toxicogenomics Database, and KEGG

G2E3: HSP90AA1, HSP90AB1, LST1, UBC, WDR6
  G2/M-phase specific E3 ubiquitin protein ligase.  (NCBI Entrez Gene Database, 55632)
TMEM51: CREB3, MRPL12
  transmembrane protein 51.  (NCBI Entrez Gene Database, 55092)
GAB4: UBC
  GRB2-associated binding protein family, member 4.  (NCBI Entrez Gene Database, 128954)
HSPB9: CTCF, DYNLT1, NUDT5
  heat shock protein, alpha-crystallin-related, B9.  (NCBI Entrez Gene Database, 94086)
CPED1: HNF4A, UBC
  cadherin-like and PC-esterase domain containing 1.  (NCBI Entrez Gene Database, 79974)
HCAR1: BSG, SLC16A1, SLC16A3, SLC16A8, SLC22A12
  hydroxycarboxylic acid receptor 1. G protein-coupled receptors (GPCRs, or GPRs), such as GPR81, contain 7 transmembrane domains and transduce extracellular signals through heterotrimeric G proteins.[supplied by OMIM, Feb 2005] (NCBI Entrez Gene Database, 27198)
TMEM253: RAPGEF5, TUBA1B
  transmembrane protein 253.  (NCBI Entrez Gene Database, 643382)
ZNF852: NRF1, UBC
  zinc finger protein 852.  (NCBI Entrez Gene Database, 285346)
ADAT2: APP, UBC
  adenosine deaminase, tRNA-specific 2.  (NCBI Entrez Gene Database, 134637)
TTC23: APP, HTT, ZDHHC17
  tetratricopeptide repeat domain 23.  (NCBI Entrez Gene Database, 64927)
TDRKH: HNF4A, PIWIL1, RNF2, UBC
  tudor and KH domain containing.  (NCBI Entrez Gene Database, 11022)
FAM124A: BEND7, CCDC33, NKAP, RBM10, SRPK1, ZNF165
  family with sequence similarity 124A.  (NCBI Entrez Gene Database, 220108)
LRRC26: KCNMA1
  leucine rich repeat containing 26.  (NCBI Entrez Gene Database, 389816)
LIMD2: UBC
  LIM domain containing 2.  (NCBI Entrez Gene Database, 80774)
OC90: BMPR2
  otoconin 90.  (NCBI Entrez Gene Database, 729330)
UTS2B: UTS2R
  urotensin 2B.  (NCBI Entrez Gene Database, 257313)
FAM174A: LCK
  family with sequence similarity 174, member A.  (NCBI Entrez Gene Database, 345757)
CCDC18: UBC
  coiled-coil domain containing 18.  (NCBI Entrez Gene Database, 343099)
TFAP2D: UBC
  transcription factor AP-2 delta (activating enhancer binding protein 2 delta).  (NCBI Entrez Gene Database, 83741)
YDJC: UBC
  YdjC homolog (bacterial).  (NCBI Entrez Gene Database, 150223)
TESC: CCDC91, DYNLT3, HMG20A, RAI1, SLC9A1, UBC
  tescalcin.  (NCBI Entrez Gene Database, 54997)
RSPH9: HECW2
  radial spoke head 9 homolog (Chlamydomonas). This gene encodes a protein thought to be a component of the radial spoke head in motile cilia and flagella. Mutations in this gene are associated with primary ciliary dyskinesia 12. Alternative splicing results in multiple transcript variants.[provided by RefSeq, Jul 2010] (NCBI Entrez Gene Database, 221421)
TMIGD2: BAG3
  transmembrane and immunoglobulin domain containing 2.  (NCBI Entrez Gene Database, 126259)
MACROD2: TERF1, TERF2, UBC
  MACRO domain containing 2.  (NCBI Entrez Gene Database, 140733)
TMC5: NUMBL
  transmembrane channel-like 5.  (NCBI Entrez Gene Database, 79838)
ZNF396: ZNF397, ZSCAN1
  zinc finger protein 396.  (NCBI Entrez Gene Database, 252884)
KANK3: NRF1
  KN motif and ankyrin repeat domains 3.  (NCBI Entrez Gene Database, 256949)
DTWD1: APP, HNF4A, UBC
  DTW domain containing 1.  (NCBI Entrez Gene Database, 56986)
CFHR2: APP, HNF4A
  complement factor H-related 2.  (NCBI Entrez Gene Database, 3080)
CCDC110: CAND1, CUL3
  coiled-coil domain containing 110.  (NCBI Entrez Gene Database, 256309)
